# gastric inhibitory polypeptide receptor binding

Organism: Bos taurus
Source: Gene Ontology annotations
Aspect: molecular function
Evidence codes: IEA electronic annotation

Binding to a gastric inhibitory polypeptide receptor.

Genes annotated directly (1):
- GIP (gastric inhibitory polypeptide): enables, IEA

Identifier: GO:0031767
Parent terms: is a G protein-coupled receptor binding
